Gene set: MRPL9
Species: Homo sapiens
Database: Enrichr library huMAP
Set type: proteins that physically interact with the named protein or belong to its complex
Resource: http://proteincomplexes.org/

Genes (16):
MRPL19, MRPL21, MRPL28, MRPL32, MRPL34, MRPL38, MRPL4, MRPL43, MRPL47, MRPL48, MRPL52, MRPL53, MRPL54, MRPL58, MTERF3, SLC25A10
